microRNA set: MRPL51
Species: Homo sapiens
Database: miEAA, NPInter precursor

microRNAs (3):
hsa-mir-150 hsa-mir-26a-1 hsa-mir-320a
